GO term: apoptotic cell clearance
Species: Bos taurus
Database: Gene Ontology annotations
Description: The recognition and removal of an apoptotic cell by a neighboring cell or by a phagocyte.
Identifier: GO:0043277
Synonyms: apoptotic cell removal; efferocytosis; programmed cell clearance
Parent terms: is a phagocytosis
Child terms with annotated genes: engulfment of apoptotic cell (7); recognition of apoptotic cell (1); neutrophil clearance (3)
Aspect: biological process
Evidence codes: IBA biological aspect of ancestor; IEA electronic annotation; ISS sequence or structural similarity

Genes annotated directly (5):
- TIMD4 (T cell immunoglobulin and mucin domain containing 4): involved in, IBA; IEA
- TYROBP (transmembrane immune signaling adaptor TYROBP): involved in, ISS
- DNASE2 (deoxyribonuclease 2, lysosomal): involved in, IEA; ISS
- HMGB1 (high mobility group box 1): involved in, ISS
- ALOX15 (arachidonate 15-lipoxygenase): involved in, ISS; IEA

Genes annotated directly: involved in, IEA (5):
ADGRB1, GAS6, ITGAV, NR1H3, TGM2

Further genes annotated to more specific terms (8):
XKR7, XKR4, SCARB1, ANXA1, THBS1, RAC1, XKR8, XKR6
